GO term: adenylate cyclase activator activity
Species: Mus musculus
Database: Gene Ontology annotations
Description: Binds to and increases the activity of adenylate cyclase.
Identifier: GO:0010856
Parent terms: is a cyclase activator activity; is a adenylate cyclase regulator activity
Aspect: molecular function
Evidence codes: IDA direct assay; IEA electronic annotation; IMP mutant phenotype; ISO sequence orthology; ISS sequence or structural similarity

Genes annotated directly (5):
- Gnas (GNAS complex locus): enables, IDA (part of adenylate cyclase-activating G protein-coupled receptor signaling pathway; occurs in plasma membrane) PMID:17971513; IDA PMID:17971513; IMP PMID:19423757; ISS; 1 more
- Calm1 (calmodulin 1): enables, IEA; ISO
- Calm3 (calmodulin 3): enables, IEA; ISO
- Raf1 (Raf1 proto-oncogene, serine/threonine kinase): enables, ISO; IEA
- Calm2 (calmodulin 2): enables, IEA; ISO
